Compound: ACETAMINOPHEN/TRAMADOL
Species: Homo sapiens
Database: DGIdb

Targets (4):
- G6PD (glucose-6-phosphate dehydrogenase): PharmGKB
- MIR107 (microRNA 107): PharmGKB
- MIR23B (microRNA 23b): PharmGKB
- OPRM1 (opioid receptor mu 1): PharmGKB
